GO term: alkylglycerophosphoethanolamine phosphodiesterase activity
Species: Gallus gallus
Database: Gene Ontology annotations
Description: Catalysis of the reaction: H2O + 1-alkyl-sn-glycero-3-phosphoethanolamine = ethanolamine + 1-alkyl-sn-glycerol 3-phosphate.
Identifier: GO:0047391
Parent terms: is a phosphoric diester hydrolase activity
Aspect: molecular function
Evidence codes: IBA biological aspect of ancestor; IEA electronic annotation

Genes annotated directly (1):
- ENPP2 (ectonucleotide pyrophosphatase/phosphodiesterase 2): enables, IEA; IBA
